Set: POMC Secretion in adenohypophysis
Species: Homo sapiens
Database: Enrichr library Elsevier Pathway Collection
Set type: genes taking part in a curated pathway
Resource: http://www.transgene.ru/disease-pathways/

Genes (20):
CREB1, MAPK1, CACNA2D1, CRH, GNAS, CAMK2B, ELK1, NR4A2, RAP1A, NR4A1, CACNB2, MAP2K1, CRHR1, CACNA1C, MAP2K2, PCSK1, BRAF, POMC, CAMK2A, PCSK2
